ICC4
Homo sapiens, Harmonizome dataset DepMap CRISPR Gene Dependency

Intrahepatic Cholangiocarcinoma cell line (Cancer Dependency Map)

Link: https://depmap.org/portal/cell_line/ACH-001844
Set type: cell line
Association: gene-cell line associations by sensitivity of cell line to gene knockdown
Measurement: relative cell proliferation

Genes (424):
CDC42BPB, KSR2, CCN4, OR5M1, SH3BGRL3, MAPRE3, EIF4E1B, CARD14, TTC29, MGP, PLBD1, SIRAL2, LCN2, DNAJA4, ZBTB8B, TRPM6, TCP11, AGPAT2, GBX1, OR6C75, HS3ST1, H4C2, ZNF24, IER5L, FLYWCH2,
ZNF623, ZNF205, AIDA, IFNLR1, PDCD1, RNF185, CKB, NCOR2, ZBTB40, ZBTB18, TRAF3, GNGT2, TLE3, MYRF, MYL4, SLC5A10, DPEP1, ARID1B, TFF3, PRKACB, NT5C1A, ELF3, ZC3H15, ALDH18A1, FAM20C,
ENPP1, KIRREL3, FOXL1, MTHFD2, FOSL2, PLPP7, GIMAP8, GPRIN1, OR5H6, L2HGDH, LYPD4, MXRA5, BIRC7, MT1M, CFC1, SLC15A4, LMO1, CNTNAP1, ARHGDIA, B3GALT4, COL10A1, GCGR, TMEM41A, PDE9A, MYL6,
GLS, ASPRV1, IFNW1, AMFR, PLXNB2, OR1L1, LONRF2, CCDC93, LY6H, OR2A2, FAM163B, PURG, RAX, GFI1B, RFNG, PPP1R9A, DUS3L, ARL10, AKR1B1, ZNF77, TMEM63C, FAABTP, MBOAT4, RHOXF2, ARHGAP19,
RGS14, HES3, CLIC1, GPR84, AMDHD1, MAP3K10, DSC2, ST6GALNAC1, KDM6B, SQSTM1, TGIF1, PRG4, C2CD2, ZCWPW2, STRADB, RRP8, IER2, HPS3, NEFM, PIAS1, PGPEP1, FBLN5, ZNF662, NKX1-2, ZIC4,
ZBTB43, TWF2, VPS13C, SAG, EMP2, OR8B3, ZNF513, APH1A, BAG5, TMEM207, TXNDC12, UPF3B, SERINC2, TMSB15A, OC90, ADAM22, KRTAP20-1, PEX19, TMEM161A, NFE2L2, NAV1, KCNN2, TMTC4, TRIM42, CALHM4,
KHDRBS1, HMGCS2, SIL1, RAET1G, ADCK5, SLCO4A1, NOTUM, SLC33A1, MIF4GD, EEF1A2, CENPO, SH3PXD2B, SLC25A22, DCSTAMP, HARBI1, KPNA6, TIGD7, MATN1, PHETA2, IRGC, ZNF233, F12, PEX6, KRT34, FRA10AC1,
OR5I1, PYGL, KRTAP12-4, CLRN1, RTN2, LMTK1, PARN, JAGN1, HNF1B, ZNF556, FAHD1, LARP1, FYTTD1, ZC3H4, HS3ST3A1, PIP5KL1, CRYGC, RBM47, PLEKHA6, CHRNA5, EXOC3L4, RAB29, TBC1D16, NKX3-1, HDAC10,
NPTX1, COL1A1, CORO1C, SCYL3, EYA3, RDH11, CEACAM8, ANXA8, IREB2, CAB39, FLOT1, FRZB, CD1C, KDM5C, PAQR4, SEC22C, FBRSL1, LDHAL6A, ZMYND19, ZCCHC2, NUDT11, SLA, COL5A3, ABL1, SNX20,
KRT81, TMUB1, CALM1, CLTA, RRP1B, ACTN1, KLF10, FAM193B, GPR20, GALK1, GPR65, VSIG10, TRPV1, MTHFSD, SLC25A48, WDFY4, NKD2, ACYP1, SYNJ2BP, CD300LF, LMAN1L, KCTD2, TEF, TMEM255B, GALNT6,
FAAH, LPCAT3, CMKLR1, DPM2, DNASE2, PGCKA1, OR6M1, CLSTN1, SLC25A25, TUBAL3, AGO1, RET, ASPSCR1, OSM, PHF6, CEP85, GLP2R, GJA9, SPATA33, OR10K1, B3GALT2, NMNAT2, CFAP73, ABHD17C, P2RX2,
SPRING1, YME1L1, DDRGK1, LY6K, RBKS, ARL4D, HSPA14, AGO3, PRRG3, TFE3, PGM3, OR2W1, PTPRS, KREMEN2, DLGAP5, PEX16, NRSN2, KLHDC7A, DNAJC18, KRTAP5-5, ZBTB7A, SPOP, CHIC2, DNAJC2, SREBF1,
KIF3C, PIGX, EGFR, MAFK, C16orf90, GLRX3, RCOR1, KIF7, USP17L10, UGP2, HEATR3, UVRAG, OR5V1, TRIM40, MAGEA6, HACL2, ANXA5, GAB1, IQCF6, RBIS, ADGRA3, B9D1, STAT1, FIG4, OR10A3,
MBLAC2, PLIN5, MARCHF4, IFT38, PROKR2, RTL8C, PTGES2, SCARF2, SIN3B, MYOF, SLC25A23, FBXO42, CEP43, TH, SLC35G5, REEP2, C2CD4D, LIPT2, FHOD1, LOC391003, YIPF5, GDF15, KLHL21, A3GALT2, OR1F1,
INS, TSTD1, AARSD1, RPL41, EXOC2, SDHA, ZFP41, ATXN2, SLC38A12, SLC6A5, TPSAB1, PRAMEF1, RHCE, KAT14, TMEM45B, CTBP2, PPCS, NSUN3, SLC7A5, SYNGR3, KCNN3, DRG2, SOX10, RNF113B, RDH14,
ASB16, B4GALT7, ACSL3, CCL23, GET4, FH, UXS1, PSMD9, DMRTB1, TMEM132B, NMNAT1, PPP1R26, THTPA, UBQLN1, HACD3, MYOM2, OR2V1, ZNF385B, PTDSS1, IFNA6, DET1, ADD3, HPSE2, L3HYPDH, ARHGAP11A,
PIK3R4, AKNAD1, ACOX1, DYNC2I1, MYPOP, OLA1, FAM133A, GCSH, RPIA, OR6A2, MIB1, MYO1H, CPNE7, BAIAP2L2, PKD2, TADA3, CLEC18A, FADD, ZDHHC5, DPM3, DEFB132, LDB1, WFS1, KYAT1
